Organism: Homo sapiens
Source: Enrichr library Rare Diseases GeneRIF Gene Lists
Set type: genes associated with a disease
Resource: https://www.ncbi.nlm.nih.gov/gene/about-generif

Genes (25):
ACP1, ADAMTS13, ALB, CR2, F10, F2, F2R, F5, FCGR2A, FCGR3A, GP1BA, GP6, IL10, ITGA2, ITGA2B, ITGB3, JAK2, MIR148A, MTHFR, PECAM1, PF4, PF4V1, PTPRJ, TLR4, UBASH3B

Gene set: Heparin induced thrombocytopenia
